Doa10p ubiquitin ligase complex
Saccharomyces cerevisiae S288C, Gene Ontology annotations

A multiprotein complex that recognizes and ubiquitinates membrane proteins with misfolded cytosolic domains during ER-associated protein degradation (ERAD). In S. cerevisiae, this complex contains the ubiquitin ligase Ssm4p/Doa10p.

Identifier: GO:0000837
Synonyms: Ssm4p ubiquitin ligase complex
Parent terms: is a ER ubiquitin ligase complex
Aspect: cellular component
Evidence codes: IDA direct assay; IPI physical interaction

Genes annotated directly (7):
- CDC48 (AAA family ATPase CDC48): part of, IDA PMID:16873066
- CUE1 (Cue1p): part of, IDA PMID:16873066
- NPL4 (nuclear protein localization protein 4): part of, IDA PMID:16873066
- SSM4 (E3 ubiquitin-protein ligase SSM4): part of, IPI PMID:16179953; IDA PMID:16873066
- UBC7 (E2 ubiquitin-conjugating protein UBC7): part of, IDA PMID:16873065; IDA PMID:16873066
- UBX2 (Ubx2p): part of, IPI PMID:16179953; IDA PMID:16873066
- UFD1 (polyubiquitin-binding protein UFD1): part of, IDA PMID:16873065; IDA PMID:16873066
